mucinous cystadenocarcinoma
Drosophila melanogaster, Alliance of Genome Resources disease annotations

A cystadenocarcinoma that derives from epithelial cells originating in glandular tissue, with a capsulated structure and mucus-producing cells.

Identifier: DOID:3603
Synonyms: mucinous cystadenocarcinomas; pseudomucinous cystadenocarcinoma
Parent terms: is a cystadenocarcinoma
Evidence codes: IEA electronic annotation

Associated genes (1):
- Lgr1 (Leucine-rich repeat-containing G protein-coupled receptor 1): marker via orthology, IEA based on LHCGR (Hsa)
